Organism: Homo sapiens
Source: ChEA3 tissue library, prostate
Content: genes co-expressed with the factor in samples of this tissue

Co-expressed genes (300):
CCDC17, FAAHP1, ANO7L1, SMIM1, RHCE, KCNA3, RP5-1052I5.2, CPLANE2, EXTL1, ARMH1, TLCD4-RWDD3, CIROZ, TFAP2E, TNNI3K, RBP7, ZNF683, ADORA3, ELOCP19, GPR61, SPATA1, BMP8A, TAL1, RP4-635E18.9, ZFP69, SPAG17,
PPM1J, CD101, TEKT2, C1QTNF12, TMIGD3, RP11-58A11.2, CALML6, SYT6, FAM167B, SVBP, ZNF691, RP11-490K7.4, PLPPR4, GIPC2, COL24A1, RPS15AP10, PLA2G5, KIF17, NPPA, TSSK3, RP11-767N6.2, ZMYND12, DYNLT4, ATXN7L2, FTH1P1,
RP4-740C4.5, KCNA2, CORT, DIRAS3, AKR7A3, ST6GALNAC3, PTPN22, RSPO1, CCDC163, CFAP276, GPX7, FAM110D, RAB42, GPATCH3, IL23R, MDS2, BEST4, TEX38, SLC30A2, EVA1B, FAM229A, SLC1A7, ANKRD13C-DT, C1orf162, AKR7L,
LCK, MMEL1, TNFRSF8, UBXN10, DDX11L9, XKR8, ZFP69B, DCDC2B, BEND5, EFCAB7, FNDC5, FOXO6, SLC45A1, DISP3, RP11-345P4.6, TBX15, ST3GAL3, AMIGO1, WNT4, SLC25A34, PARS2, TAFA3, MCOLN2, PERM1, ZSCAN20,
SLC66A1, CYB561D1, OSCP1, HES5, CFAP57, CD58, HCRTR1, KTI12, ERICH3, OXCT2, AGMAT, ATG4C, BCL2L15, RWDD3, FPGT-TNNI3K, S1PR1, ZSWIM5, RP5-864K19.6, LURAP1, EPHX4, PAFAH2, GPR3, DRAM2, CTRC, PPIEL,
RP11-486B10.4, SYPL2, MASP2, CD2, CENPS-CORT, DIO1, UBL4B, CZIB, CHD5, DMBX1, AUNIP, RP11-244H3.4, FHL3, BMP8B, SLC5A9, PYHIN1, SHISAL2A, LLNLF-173C4.2, TEX46, GJA9, C1orf50, ANKRD65, MIIP, ZBTB17, EXO5,
MUTYH, CYP4Z1, MYCL, TP73, AP4B1, SLC22A15, CCDC24, PLA2G2D, SLC35E2A, SCNN1D, TAS1R3, TRIM45, ZBTB48, C1orf159, CASP9, AC008759.1, MTMR9LP, AK5, WRAP73, TOE1, CASS4, PRDM16, TRIM62, KYAT3, HMGCL,
NECAP2, CCDC28B, GABRD, CSMD2, LAPTM5, MKNK1, PANK4, KCNAB2, LSM10, HENMT1, DENND2D, PITHD1, RHBDL2, E2F2, CA6, FRRS1, GBP5, IQCC, PDIK1L, TMEM39B, ZMYM6, CC2D1B, GJA4, STXBP3, SEPTIN14,
VTCN1, ZNF593, TRMT13, TMEM167B, RP11-570L14.1, DFFB, KANK4, C1orf216, C1orf174, IAPP, PIGV, ANKRD35, BDKRB1, ADGRB2, SNIP1, TMEM35B, FPGT, TMEM61, FCGR1BP, DNAI4, TRIT1, PHTF1, HPDL, IFNLR1, IL12RB2,
ANKRD34A, CFAP299, ZNF215, FOXD2, PODNL1, CD160, RNF220, ERMAP, PLEKHN1, TRNAU1AP, AMY2B, IGSF21, RHBG, ALPL, MED18, MTF2, GMEB1, AMPD2, FAM43B, C1orf52, LDLRAD2, ALX3, NFYC, PPIH, SMIM12,
TMEM234, SYDE2, MECR, GRIK3, NUDT17, SYF2, RP11-465B22.3, DYNLT5, AMPD1, TSLIG1, SPATA21, CD52, CLCNKA, WDR47, RP4-730K3.3, MORN1, HTR1D, ZYG11A, NAP1L4P1, OR7A5, SPOCD1, ST7L, SLFNL1, ADPRS, THAP3,
FCN3, CD164L2, UBE2FP3, LEPR, IFT25, GPR88, ABCA4, RP11-231P20.2, C1QA, GFAP, MTFR1L, MPL, RP5-1056L3.3, DNAJC6, YIPF1, TMEM53, MOB3C, PHF13, C1QC, CIMAP3, PTGES3P1, AC090154.1, FAM169BP, RP11-241F15.10, DCLRE1B

Transcription factor: GFI1 (growth factor independent 1 transcriptional repressor)
